Organism: Caenorhabditis elegans
Source: WormEnrichr library Coexpression Predicted GO Biological Process 2018
Set type: genes predicted for the term from their co-expression with genes already linked to it

Genes (166):
aat-3, alg-2, amx-1, apm-3, aptf-1, arl-3, ast-1, atg-2, atg-4.1, B0205.4, bbs-1, bbs-2, bbs-8, bro-1, bus-17, bus-18, C56G2.4, calf-1, cam-1, cav-2, cbp-1, cdc-25.2, cdh-3, cdh-4, ced-11,
ceh-20, ceh-22, ceh-28, ceh-31, ceh-34, ceh-36, ceh-6, ces-1, cfz-2, chd-3, che-13, che-2, cht-1, clhm-1, cls-3, cnd-1, cnt-2, coh-1, col-121, cope-1, cwn-1, daf-19, dma-1, dpy-27, dyf-1,
dyf-18, ebax-1, efn-4, egl-38, egl-46, ehn-3, epg-2, epg-7, erd-2.1, ets-5, eya-1, F14B4.1, F47G4.4, F48F7.3, fax-1, fkh-2, fmi-1, galt-1, gei-4, ham-1, hbl-1, hch-1, his-41, hlh-13, hlh-14,
hlh-15, hlh-2, hlh-6, hmg-1.2, hmp-1, ift-20, ifta-2, jbts-14, K07C11.10, K11G12.6, kap-1, ldb-1, let-526, lgc-20, lgc-27, lgc-28, lgl-1, lim-4, lim-7, lin-28, lin-32, lpr-1, lsy-2, mab-20, mab-21,
magi-1, mcm-7, mec-8, mig-13, mks-3, mksr-1, mksr-2, mls-1, mls-2, mps-2, nab-1, nmgp-1, nphp-1, nrde-3, osm-12, osm-5, osm-6, pax-3, pbrm-1, pcm-1, pha-2, pha-4, pkn-1, plx-2, R04B3.2,
R05G6.5, rabr-1, ric-19, sax-3, sdc-1, sdn-1, sgn-1, sor-1, srh-219, srh-25, sup-9, swan-1, T06C12.12, T09F5.1, tam-1, tap-1, tbx-2, ten-1, tmem-231, tol-1, tsp-21, ttr-52, twf-2, unc-3, unc-30,
unc-39, unc-42, unc-5, unc-69, unc-86, vab-3, vps-25, W03F9.4, wts-1, xbx-1, Y105E8B.9, Y34B4A.2, Y71F9AR.2, zeel-1, ZK792.7, ztf-3

Set: regulation of canonical Wnt signaling pathway (GO:0060828)
